# positive regulation of toll-like receptor 3 signaling pathway

Organism: Macaca mulatta
Source: Gene Ontology annotations
Aspect: biological process
Evidence codes: IBA biological aspect of ancestor; IEA electronic annotation

Any process that activates or increases the frequency, rate, or extent of toll-like receptor 3 signaling pathway.

Genes annotated directly (4):
- F2RL1 (F2R like trypsin receptor 1): involved in, IEA
- PTPN22 (protein tyrosine phosphatase non-receptor type 22): involved in, IEA
- TRIM3 (tripartite motif containing 3): involved in, IEA
- WDFY1 (WD repeat and FYVE domain containing 1): involved in, IBA; IEA

Identifier: GO:0034141
Synonyms: positive regulation of TLR3 signaling pathway; positive regulation of toll-like receptor 3 signalling pathway
Parent terms: is a regulation of toll-like receptor 3 signaling pathway; is a positive regulation of pattern recognition receptor signaling pathway; is a positive regulation of intracellular signal transduction
Regulates: positively regulates toll-like receptor 3 signaling pathway
